DrugBank Drug Targets
Organism: Homo sapiens
Source: Harmonizome
Sets of proteins targeted by drugs by manual literature curation

Potassium: ATP1A1
  An alkali metal atom that has formula K. (Chemical Entities of Biological Interest Ontology, CHEBI_26216)
(4aS,4bR,10bS,12aS)-12a-methyl-1,3-dioxo-2-(pyridin-3-ylmethyl)-1,2,3,4,4a,4b,5,6,10b,11,12,12a-dodecahydronaphtho[2,1-f]isoquinolin-8-yl sulfamate: CA2
N-(2-chlorophenyl)-5-phenylimidazo[1,5-a]pyrazin-8-amine: LCK
L-2-Amino-4-Methoxy-Cis-but-3-Enoic Acid: MAT1A
  A dehydroamino acid that has formula C5H9N1O3. (Chemical Entities of Biological Interest Ontology, CHEBI_40719)
S-(N-Hydroxy-N-Iodophenylcarbamoyl)Glutathione: GLO1
1-{2-[(4-CHLOROPHENYL)AMINO]-2-OXOETHYL}-N-(1-ISOPROPYLPIPERIDIN-4-YL)-1H-INDOLE-2-CARBOXAMIDE: F10
  An amidopiperidine that has formula C25H29ClN4O2. (Chemical Entities of Biological Interest Ontology, CHEBI_47487)
N-(5-CHLORO-BENZO[B]THIOPHEN-3-YLMETHYL)-2-[6-CHLORO-OXO-3-(2-PYRIDIN-2-YL-ETHYLAMINO)-2H-PYRAZIN-1-YL]-ACETAMIDE: F2
N-[2-({[amino(imino)methyl]amino}oxy)ethyl]-2-{6-chloro-3-[(2,2-difluoro-2-phenylethyl)amino]-2-fluorophenyl}acetamide: F2
2-{[(2E)-3-(3,4-dimethoxyphenyl)prop-2-enoyl]amino}benzoic acid: HPGDS
(1R)-2-amino-1-[3-(trifluoromethyl)phenyl]ethanol: PNMT
(3AS,4R,9BR)-4-(4-HYDROXYPHENYL)-6-(METHOXYMETHYL)-1,2,3,3A,4,9B-HEXAHYDROCYCLOPENTA[C]CHROMEN-8-OL: ESR1, ESR2
3,5-DIMETHYL-1-PHENYL-1H-PYRAZOLE-4-CARBOXYLIC ACID ETHYL ESTER: PDE4D
N-oxo-2-[(4-phenylphenyl)sulfonylamino]ethanamide: MMP12
2-(Sec-Butyl)Thiazole: LCN9
GLUTATHIONE SULFINATE: GSTK1
(S)-N-(1-(3-CHLORO-4-FLUOROPHENYL)-2-HYDROXYETHYL)-4-(4-(3-CHLOROPHENYL)-1H-PYRAZOL-3-YL)-1H-PYRROLE-2-CARBOXAMIDE: MAPK1
N-[(1S)-2-{[(1R)-2-(benzyloxy)-1-cyano-1-methylethyl]amino}-1-(cyclohexylmethyl)-2-oxoethyl]morpholine-4-carboxamide: CTSS
Glucose-6-Phosphate: GPI, SLCO2A1
2-(Biphenyl-4-Sulfonyl)-1,2,3,4-Tetrahydro-Isoquinoline-3-Carboxylic Acid: MMP8
N-(pyridin-3-ylmethyl)aniline: LTA4H
2-[2-ETHANESULFONYLAMINO-3-(1H-INDOL-3-YL)-PROPIONYLAMINO]-PENTANEDIOIC ACID 5-AMIDE 1-(4-CARBAMIM IDOYL-BENZYLAMIDE): F7
3-({[3,5-DIFLUORO-3'-(TRIFLUOROMETHOXY)BIPHENYL-4-YL]AMINO}CARBONYL)THIOPHENE-2-CARBOXYLIC ACID: DHODH
Benzene Hexacarboxylic Acid: PGAM2
4-({4-[(4-AMINOBUT-2-YNYL)OXY]PHENYL}SULFONYL)-N-HYDROXY-2,2-DIMETHYLTHIOMORPHOLINE-3-CARBOXAMIDE: ADAM17
  A thiomorpholine that has formula C17H23N3O5S2. (Chemical Entities of Biological Interest Ontology, CHEBI_40107)
1,1,1-TRIFLUORO-3-ACETAMIDO-4-PHENYL BUTAN-2-ONE(N-ACETYL-L-PHENYLALANYL TRIFLUOROMETHYL KETONE): CTRB1
3-(3,5-Dibromo-4-Hydroxy-Benzoyl)-2-Ethyl-Benzofuran-6-Sulfonic Acid Dimethylamide: PTPN1
PARA-NITROPHENYL 1-THIO-BETA-D-GLUCOPYRANOSIDE: LCTL
(5E,7S)-2-amino-7-(4-fluoro-2-pyridin-3-ylphenyl)-4-methyl-7,8-dihydroquinazolin-5(6H)-one oxime: HSP90AA1
(1R)-N,6-DIHYDROXY-7-METHOXY-2-[(4-METHOXYPHENYL)SULFONYL]-1,2,3,4-TETRAHYDROISOQUINOLINE-1-CARBOXAMIDE: MMP7
N-[4-(2,4-DIMETHYL-THIAZOL-5-YL)-PYRIMIDIN-2-YL]-N',N'-DIMETHYL-BENZENE-1,4-DIAMINE: CCNA2
